Set: CGP60474
Species: Homo sapiens
Database: Harmonizome dataset LINCS KinomeScan Kinase Inhibitor Targets
Set type: small molecule
Association: kinase-small molecule associations by percent inhibition of kinase by small molecule
Measurement: chemical bioactivity

Genes (11):
- CLK2 (CDC like kinase 2)
- CDK16 (cyclin dependent kinase 16)
- MAPK15 (mitogen-activated protein kinase 15)
- CLK1 (CDC like kinase 1)
- CILK1 (ciliogenesis associated kinase 1)
- DYRK1B (dual specificity tyrosine phosphorylation regulated kinase 1B)
- MAK (male germ cell associated kinase)
- HIPK1 (homeodomain interacting protein kinase 1)
- CDKL3 (cyclin dependent kinase like 3)
- CDKL5 (cyclin dependent kinase like 5)
- CDK9 (cyclin dependent kinase 9)
